Organism: Homo sapiens
Source: DISEASES (Jensen lab), knowledge channel; confidence from 1 to 5

Genes annotated directly: confidence 5, MedlinePlus | confidence 4, UniProtKB-KW (14):
BBS1, BBS10, BBS7, BBS5, ARL6, TTC8, CEP290, BBS9, BBS2, BBS4, TRIM32, BBS12, MKKS, MKS1

Genes annotated directly: confidence 4, UniProtKB-KW (11):
- CCDC28B (coiled-coil domain containing 28B)
- CFAP418 (cilia and flagella associated protein 418)
- WDPCP (WD repeat containing planar cell polarity effector)
- IFT74 (intraflagellar transport 74)
- LZTFL1 (leucine zipper transcription factor like 1)
- SDCCAG8 (SHH signaling and ciliogenesis regulator SDCCAG8)
- IFT27 (intraflagellar transport 27)
- KIF7 (kinesin family member 7)
- TMEM67 (transmembrane protein 67)
- BBIP1 (BBSome interacting protein 1)
- IFT172 (intraflagellar transport 172)

Term: Bardet-Biedl syndrome
A syndrome that results from mutations in multiple BBS genes affecting cellular cilia structure or function (ciliopathy) resulting in variable presentation and characterized principally by obesity, retinitis pigmentosa, vision loss, polydactyly, mental retardation, hypogonadism, and renal failure in some cases.
Identifier: DOID:1935
Parent terms: is a autosomal recessive disease; is a ciliopathy; is a hypothalamic disease; is a syndrome
